regulation of cell activation
Homo sapiens, miEAA, miRPathDB GO Biological process mature

microRNAs (30):
- hsa-miR-6755-3p
- hsa-miR-199a-5p
- hsa-miR-451a
- hsa-miR-146b-5p
- hsa-miR-187-3p
- hsa-miR-200a-3p
- hsa-miR-630
- hsa-miR-223-3p
- hsa-miR-34b-5p
- hsa-miR-618
- hsa-miR-101-3p
- hsa-miR-205-5p
- hsa-miR-29b-3p
- hsa-miR-133a-3p
- hsa-miR-200c-3p
- hsa-miR-125b-5p
- hsa-miR-224-5p
- hsa-miR-21-5p
- hsa-miR-582-5p
- hsa-miR-133b
- hsa-miR-503-3p
- hsa-miR-320c
- hsa-miR-146a-5p
- hsa-miR-135a-5p
- hsa-miR-145-5p
- hsa-miR-125a-5p
- hsa-miR-22-3p
- hsa-miR-155-5p
- hsa-miR-126-3p
- hsa-miR-9-5p
